TG(20:2n6/20:3n6/18:3(9Z,12Z,15Z))
Homo sapiens, Harmonizome dataset HMDB Metabolites of Enzymes

Link: http://www.hmdb.ca/metabolites/HMDB53504
Set type: metabolite
Association: protein-metabolite associations by manual literature curation
Measurement: association by literature curation

Genes (34):
- LIPA (lipase A, lysosomal acid type)
- APOC3 (apolipoprotein C3)
- MOGAT1 (monoacylglycerol O-acyltransferase 1)
- MOGAT3 (monoacylglycerol O-acyltransferase 3)
- MTTP (microsomal triglyceride transfer protein)
- PNLIPRP2 (pancreatic lipase related protein 2 (gene/pseudogene))
- P4HB (prolyl 4-hydroxylase subunit beta)
- PNLIPRP1 (pancreatic lipase related protein 1)
- APOE (apolipoprotein E)
- CES1 (carboxylesterase 1)
- PNPLA3 (patatin like domain 3, 1-acylglycerol-3-phosphate O-acyltransferase)
- APOA1 (apolipoprotein A1)
- CPT1B (carnitine palmitoyltransferase 1B)
- CPT2 (carnitine palmitoyltransferase 2)
- DGAT1 (diacylglycerol O-acyltransferase 1)
- MGLL (monoglyceride lipase)
- CPT1A (carnitine palmitoyltransferase 1A)
- CETP (cholesteryl ester transfer protein)
- CEL (carboxyl ester lipase)
- PNPLA4 (patatin like domain 4, phospholipase and triacylglycerol lipase)
- APOA5 (apolipoprotein A5)
- MOGAT2 (monoacylglycerol O-acyltransferase 2)
- PLB1 (phospholipase B1)
- CD36 (CD36 molecule (CD36 blood group))
- DGAT2 (diacylglycerol O-acyltransferase 2)
- LIPF (lipase F, gastric type)
- APOA4 (apolipoprotein A4)
- LIPE (lipase E, hormone sensitive type)
- APOB (apolipoprotein B)
- SLC27A1 (solute carrier family 27 member 1)
- LIPC (lipase C, hepatic type)
- LPL (lipoprotein lipase)
- LIPG (lipase G, endothelial type)
- PNLIP (pancreatic lipase)
